Transcription factor: ZNF473 (zinc finger protein 473)
Species: Homo sapiens
Database: ChEA3 tissue library, liver
Content: genes co-expressed with the factor in samples of this tissue

Co-expressed genes (300):
TESMIN, ZNF107, RP11-88E18.1, HEATR6, ZMYND8, NKAIN1, CTD-2008P7.6, HSP90AB1, MYB, ZNF138, GSTCD, CST9, GPR139, RP11-557C9.1, SDK2, PHF21B, CAPRIN1, PXDNL, PPAT, RGS22, RP11-16O13.1, RP11-575N15.1, ZNF610, BRIX1P1, BPTF,
ANAPC1, NUCLEOLIN, MED13L, KPNB1, ALMS1, STRBP, MTFR2, MSH2, ARID2, GMPS, ZNF92, SART3, CPAP, NOL11, HOXB13, CCT6A, NUP93, TCERG1, CNOT6, CCT4, DHX15, LARS1, UTP14A, ZNF317, SUPT16H,
SLC39A6, TLK2, GEMIN5, PTBP3, IGF1R, TNRC18P1, TSR1, POLR3A, KIF24, FBXO45, RFWD3, PPM1D, ESR1, SF3B3, EFTUD2, TEX10, XPO1, CNOT1, SMARCC1, WASF5P, TTC27, ZFR, TICRR, RAD17P1, HEATR1,
DCAF16, DHX9, XPO5, PRLR, ARHGAP35, CHD8, CHCHD3P1, TPSG1, SERTAD4, SUV39H2, MRPS30, ZBED4, NDC1, ZNF398, DCLRE1B, FXR1, WDHD1, VWA2, KDM1A, ERBB4, EXOSC10, POLR1A, EPRS1, RP11-564D11.3, SMG8,
UBA2, ZNF146, EXOC4, STIL, CHEK1, KDM5B, EIF3D, ZNF607, NUP205, HSPA8, FIGNL1, CCDC6, ZSCAN20, KANSL2, ZNF701, PRR12, RAD51AP1, QRICH1, ANKRD27, CDC25A, RP11-723O4.6, HNRNPA1, SENP1, PDCD11, CAMSAP1,
SF3A3, PGR, NHLH2, GATA3, GTF3C4, SBNO1, TRPS1, FRYL, KDM3B, IARS1, BRAP, EEF1G, CLTC, EIF3B, STIP1, POLR2B, ATP7A, SRPK1, IMPDH2, TOPBP1, SKA3, CDC6, CCT7, HCAR1, HNRNPC,
TRAIP, SCAF8, IQCB1, EZH2, TGFBRAP1, ETF1, TTF2, RAN, TPR, RPS3, NIBAN1, DDX21, HNRNPR, LIN9, ECPAS, MTHFD2, CHST10, CKAP5, NOL8, NOLC1, TCF20, TARS1, ZNF8-ERVK3-1, DTL, GSPT1,
CPSF6, ZNF525, ADNP2, NPM1, ILF2, MELK, PLK4, ABCF2, CCT2, CEP85, RPSA, ADAM22, FANCI, EIF4G2, TWNK, E2F3, DACH1, RBBP4, NSD2, HIVEP3, NUP107, IPO5, RIMS1, SNRNP200, PRKCI,
G3BP1, DBF4, EIF3A, GTF2E1, SLC38A1, HASPIN, SRGAP1, M6PR, MED13, BORA, DHX40, KARS1, ZNF827, ZNF551, TXLNG, DISP3, HAUS6, MSH6, SMC2, GNL2, EFCAB7, RAD51, HNRNPA1P14, MATR3, TBC1D9,
ERI1, RCOR1, RPL4, RFC4, ARHGAP11A, RPLP0, CPSF3, NCAPD2, RAD18, GAPVD1, WDR35, NAA15, LARP1, WDCP, FEN1, PDS5A, ECT2, HROB, RLIM, OGFOD1, NSD1, KIF18A, RAD54L, CKAP2L, OTUD3,
FUBP1, XRCC6, RCC2, SLC4A7, U2SURP, EXO1, NCBP1, ZFHX2, PPP1CC, CSTF2, CKAP2, DCDC2B, RSL1D1, CDCA2, NUP62, DHX8, MACROH2A1, TANC2, TTI1, GTF3C3, RPL13A, RIOK1, RABGAP1, XPO4, XPOT,
ERCC6L, TPX2, GART, SINHCAF, ZNF836, CCT8, MCM7, TAF1B, INTS13, RBBP7, CCP110, QSER1, ZWILCH, MRTFB, HNRNPF, RPL6, NUP153, ORC1, USP37, CCDC77, CSE1L, AP2B1, NUP133, RNF4, EIF3M
